androgen independent prostate cancer
Homo sapiens, Enrichr library DisGeNET

Set type: genes associated with a disease
Resource: https://www.disgenet.org

Genes (162):
ABCB1, ABCG2, ACP3, ADAM17, ADCYAP1, AGO2, AKT1, AKT2, AKT3, ALKBH3, AR, ARHGAP24, ATPAF1, BCL2, BGLAP, BIRC2, BIRC3, BUB1, CASP2, CASP3, CCK, CCN1, CCN6, CCNA2, CCND1,
CDKN1A, CDKN1B, CFLAR, CLU, COL18A1, CXCL5, CXCL8, CXCR2, CYP2B6, CYP3A4, DDR1, DHRS9, EDN1, EGF, EGFR, EGR1, ENO1, ENPP1, EPHB2, ERBB2, ERG, ESR1, ETV1, EZH2, F2RL3,
FASTKD2, FGF8, FOXO3, FRZB, FSCN1, GHRH, GLI2, GPER1, GRP, GTF2H2, HIF1A, HOXC8, HPD, HSP90AA1, IARS1, IBSP, IFI44, IGFBP3, IGFBP6, IL17RA, IL17RC, IL4, IL6, ISYNA1, JTB,
KDR, KLK3, KLK5, LEF1, LEP, LIN28B, MAP2K5, MAPK1, MAPK3, MEF2C, MIR146A, MIR200B, MIR21, MIR212, MIR221, MIR222, MIR616, MLC1, MME, MMP9, MOSPD3, MT-CO2, MUC1, MZB1, NCOA4,
NEU3, NFKB1, NOS2, NPEPPS, NR1I2, NR3C1, OXT, PAWR, PAX2, PBX1, PCAT1, PDIK1L, PDZD2, PECAM1, PIK3CA, PIK3CB, PIK3CD, PIK3CG, PIN1, PLA2G10, PLA2G1B, PLA2G2A, PLA2G6, PLAG1, PPARG,
PPP2CA, PPP3CA, PROS1, PRRT2, PSAT1, PSMC6, PTEN, PTGS2, PTP4A2, PTPA, PWAR4, RASGRP3, RET, RGS2, RUNX2, SFRP4, SGSM3, SLC12A9, SMO, STAR, STAT3, TFPI2, TMPRSS2, TNF, TNFRSF12A,
TNFSF10, TNK2, TP53, TP73, TRPM8, TWIST1, USF2, VIM, VIP, VSX1, WDR77, XIAP
